DPP3 (Homo sapiens): relations recorded in curated interaction databases

DPP3 interacts with AASS (BioGRID) [PMID 35831314]; AGR2 (BioGRID) [PMID 30575818]; ALDH8A1 (BioGRID) [PMID 26344197]; APEH (BioGRID) [PMID 33961781]; APEX1 (BioGRID) [PMID 28986522]; APP (BioGRID) [PMID 21832049]; ASS1 (BioGRID) [PMID 22863883]; ATP5F1C (IntAct/BioGRID/HPRD) [PMID 16169070]; BBS1 (IntAct/BioGRID) [PMID 28514442, 33961781]; CCDC85B (HPRD) [PMID 16189514]; DLD (BioGRID) [PMID 22863883]; DSTN (BioGRID) [PMID 22939629]; GSK3B (BioGRID) [PMID 30711629]; HSPA8 (IntAct/HPRD) [PMID 16169070]; INPP4B (BioGRID) [PMID 35831314]; KEAP1 (IntAct/BioGRID) [PMID 19615732, 21516116, 23382044, 24322982, 25416956, 28416489 and 3 more]; KRTAP4-12 (HPRD) [PMID 16189514]; LIG4 (BioGRID) [PMID 22990118]; MAPT (IntAct) [PMID 35063084]; MAX (BIND) [PMID 12808131]; MDFI (HPRD) [PMID 16189514]; NDRG1 (BioGRID) [PMID 22863883]; NHLRC2 (BioGRID) [PMID 22863883]; NTRK1 (BioGRID) [PMID 25921289]; OSBPL10 (IntAct) [PMID 19615732].
DPP3 interacts with PEPD (BioGRID) [PMID 22863883]; PLSCR1 (HPRD) [PMID 16189514]; POT1 (IntAct/BioGRID) [PMID 21044950]; PRKN (BioGRID) [PMID 35256949, 35509820]; RGS20 (BioGRID) [PMID 33961781]; SGTA (BioGRID) [PMID 22863883]; SMS (BioGRID) [PMID 22863883]; SUFU (HPRD) [PMID 16189514]; TAF1 (BIND) [PMID 12808131]; TANGO2 (BioGRID) [PMID 26344197]; TERF1 (IntAct/BioGRID) [PMID 21044950]; TERF2IP (IntAct/BioGRID) [PMID 21044950]; TINF2 (IntAct/BioGRID) [PMID 21044950]; TNFAIP8 (BioGRID) [PMID 22863883]; TRIM67 (BioGRID) [PMID 36215168]; TRIP6 (BioGRID) [PMID 22863883]; UBA1 (BioGRID) [PMID 26344197]; ZRANB1 (BioGRID) [PMID 35944360].